Gene set: CHLA-06-ATRT
Species: Homo sapiens
Database: Enrichr library DepMap WG CRISPR Screens Broad CellLines 2019
Set type: genes whose CRISPR knockout reduces the fitness of a cancer cell line
Resource: https://depmap.org/

Genes (287):
MINDY2, NDUFAF7, INO80B, FOXC2, SLC38A2, CDK4, MYO9B, MXRA7, HNRNPCL1, MRPL23, MRPL24, PAQR6, ZFTRAF1, PTMA, NDUFB3, NF1, H2BC18, PTAR1, ATIC, KRTAP10-9, PAICS, MRPL46, H2AC18, C19orf67, SRD5A3,
RHPN1, CHTF18, COQ7, USH1G, VKORC1L1, RFFL, RPUSD3, NDUFA10, H2BC21, H2BC3, NDUFS8, TRIP12, TOMM70, PRAMEF17, ADAT3, IREB2, SPDYE1, AHCYL1, ZNF169, DIAPH3, ASF1B, DNAJC13, H2AC14, COXFA4, LPAR2,
DROSHA, HS6ST1, ZNF506, ARHGAP11B, FOXL2, PABIR1, DCAF5, SREBF1, DNAJA1, EGLN1, DDA1, CLK2, COA6, BRD8, DNMT1, MARCHF9, CLPB, NDUFS1, GPAT2, CTBP2, TMEM82, CWC25, SLC4A5, HCRTR1, DNAJC19,
COX11, FBXW11, TRIM37, NDUFB7, MAST3, UQCC2, PLEKHN1, DNM1, PSMF1, KDSR, VCPIP1, VPS37B, SELENOI, TMEM97, GOLGA6L6, GAB1, ATP5MG, UTP6, ZNF133, SGPL1, PCYT2, LTB4R2, IGSF3, ATP5PB, EIF3J,
LIG3, RNF123, MRPL30, GOLGA8R, SPG21, WASHC2C, COQ5, TIMM17A, LARP4, MRPL1, FCGR1BP, NXT1, KRTAP19-3, KRT18, SLC16A1, HNRNPA0, MRPL37, ZNF335, TRUB2, TUBA4A, PFDN4, HAX1, RPUSD4, VDAC1, MRPL22,
MEX3A, UPF3A, RPIA, H2BC10, SNRPB2, BPTF, COX19, HEATR3, SET, CHLSN, CARS2, MPV17L2, GPI, ARMC5, DDN, VPS54, TMEM242, YME1L1, ATP5PO, HTRA2, LTBP3, PSG8, TRMT61A, CEP250, TRIM49C,
BSG, OGFR, LAMTOR1, MRPS2, ATP1B3, DPPA3, SIVA1, CYP4F11, ZNF714, UBE2C, POLR1G, COG6, MTERF4, METTL23, FLII, JTB, CS, GOLGA6B, MRM2, CEP55, SLC30A9, EGLN2, NSRP1, SSB, MTRFR,
CPAMD8, MTCH2, NDUFAF1, RHEB, COX6A1, POLG, OXSM, DDX19B, MRPL48, SLC31A1, ATP5F1A, ARHGAP9, GTPBP10, SMARCA5, SLC16A5, H2BC15, GTF2H2, WARS2, LSM10, PTDSS1, CTC1, ATP5PF, SPRING1, WDR83OS, MRPS28,
POTEI, TM7SF2, SPAG5, ANKS6, ARPP19, TPH2, SLC1A5, PDCD6IP, REXO2, MET, TBP, RITA1, TRMT10C, NDUFA9, FH, SLC3A2, OR7G2, PDE12, CSH2, MRPS30, ARID3A, GATAD2A, CDC25B, DSCC1, PDCL3,
MTERF3, IDH3A, LINC02875, VPS52, VPS37C, TAF1A, UBIAD1, TMEM127, RBX1, NSUN4, MTG1, MICOS13, ISYNA1, OGDH, H3C1, SP2, UQCC1, CTAGE9, ACOT12, EAPP, VPS45, PTCD1, NME6, OPA1, CCDC137,
B3GNT4, SCO1, C3orf38, GOLGA8N, GPHRA, NCOA4, KIF20A, EPC2, SYT15, EED, MRPL47, ZNF33B, RRAGA, HK2, TFB1M, ACLY, RBSN, RPL35A, YPEL1, MZF1, SMUG1, GTF3C3, CTDNEP1, GLRX3, ARMC6,
HAPLN2, ZDHHC16, DARS2, TWF1, ZBTB39, WBP1L, NDUFB9, OPA3, MRPL51, PFAS, IPO5, SLC25A28
